GO term: protein farnesyltransferase complex
Species: Xenopus tropicalis
Database: Gene Ontology annotations
Description: A protein complex that possesses protein farnesyltransferase activity.
Identifier: GO:0005965
Parent terms: is a transferase complex; part of cytoplasm
Aspect: cellular component
Evidence codes: IBA biological aspect of ancestor; IEA electronic annotation

Genes annotated directly (2):
- fnta (farnesyltransferase, CAAX box, subunit alpha): part of, IBA
- fntb (farnesyltransferase, CAAX box, subunit beta): part of, IEA; IBA
